AKT1
Homo sapiens, miEAA, TransmiR Transcription factors precursor

microRNAs (4):
hsa-let-7e, hsa-mir-155, hsa-mir-181c, hsa-mir-22
